Organism: Homo sapiens
Source: DSigDB
Evidence: approved drug, PubChem bioassay activity

Targets (1):
- ALB (albumin): Kd 12.0 uM

Compound: cefotaxime
